# vegetative growth: decreased (phenylalanine)

Organism: Saccharomyces cerevisiae S288C
Source: Saccharomyces Genome Database phenotype annotations

Genes whose perturbation gives this phenotype (1):
- ARO4 (3-deoxy-7-phosphoheptulonate synthase ARO4): null, classical genetics, SD with L-met, L-his, ura, and L-leu, increased growth inhibition relative to wt in the presence of phenylalanine PMID:41631352

Parent terms: is a vegetative growth: decreased
